glycogen storage disease VII
Homo sapiens, Rat Genome Database disease ontology annotations

A glycogen storage disease that is characterized by exercise intolerance, muscle cramping, exertional myopathy, and compensated hemolysis and that has material basis in homozygous or compound heterozygous mutation in the PFKM gene, which encodes muscle phosphofructokinase, on chromosome 12q13.

Identifier: DOID:11721
Synonyms: glycogenosis 7; Glycogen storage disease 7; glycogen storage disease type VII; GSD7; GSD VII; muscle phosphofructokinase deficiencies
Parent terms: is a autosomal recessive disease; is a glycogen storage disease; is a muscular dystrophy
Evidence codes: EXP inferred from experiment; IAGP association of genotype and phenotype; IDA direct assay; ISS sequence or structural similarity

Genes annotated directly (2):
- HIF1A (hypoxia inducible factor 1 subunit alpha): ISS from MouseDO
- PFKM (phosphofructokinase, muscle): EXP from CTD PMID:2140573; IAGP from ClinVar; IAGP from OMIM; 12 more
